# tolterodine

Organism: Homo sapiens
Source: DrugCentral

Targets (6):
- CHRM1 (cholinergic receptor muscarinic 1): pKi 8.85; gpcr
- CHRM2 (cholinergic receptor muscarinic 2): antagonist; mechanism of action; pKi 8.57; gpcr
- CHRM3 (cholinergic receptor muscarinic 3): antagonist; mechanism of action; pKi 8.49; gpcr
- CHRM4 (cholinergic receptor muscarinic 4): pKi 8.51; gpcr
- CHRM5 (cholinergic receptor muscarinic 5): pKi 8.66; gpcr
- KCNH2 (potassium voltage-gated channel subfamily H member 2): pIC50 7.77; ion channel
